SGCA (Homo sapiens): relations recorded in MSigDB transcription factor motif sets

SGCA has its expression controlled by GTF2A1; GTF2A2; POU2F1.